# HIRA (histone cell cycle regulator) (part 2 of 3)

Organism: Homo sapiens
Source: TFLink, small- and large-scale evidence

Targets, continued:
DOCK7, IFRD1, KLHL22, THNSL1, ADAM10, MAPK10, C1orf174, RSRC2, TNRC6A, SLC1A5, NDUFA5, WDPCP, COX14, ZNF687, LILRB3, PTPRH, KIAA0930, SLC66A1, GPRC5B, ARL4C, ERLIN2, TM9SF3, BACH2, FTSJ3, AJM1,
CEPT1, SMS, ZNF470, MGAT5, KDELR2, RNF128, BCL7B, SMARCD3, PLCB3, ZMAT2, ARMC1, TXNDC17, UEVLD, DPYSL5, ATXN10, SPSB3, RALGPS1, RRAGA, ACBD5, PDE3A, SRPRA, PLEKHA1, MCMBP, DCPS, ATP6V1C2,
MCAM, CPNE1, JMJD1C, CDH24, RBM22, ELAVL3, SHC1, HSPA6, QNG1, TBPL1, PLCD4, AVPI1, NARS1, DPYD, IPO9, NCOA2, BCL6, RRP15, SMG6, OAF, FOXJ2, NBPF15, HIC1, PAGR1, KIF7,
MTG2, URGCP, HACL1, DIPK2A, CHCHD10, DET1, LONRF1, KIAA0825, RPP25L, CCDC107, CALB2, MXRA7, FXYD5, CHEK2, SNTB1, ARAP2, HMMR, WDHD1, VPS33A, RSRP1, SIRT5, ZNF23, CEP63, DIRAS2, TIMM17A,
SURF4, CRELD1, MMP2, MRM1, C3orf80, FBLIM1, DOK7, H2AC11, SNX11, LLGL2, ALDH1B1, VPS35, CEP170, SAMD8, ZMYM6, ALOX12, PGBD2, C1orf122, OSBPL7, IZUMO4, SEC31B, EXTL2, CTDSP1, TMPRSS9, DGLUCY,
SLC35D4, LIMK2, RRP7A, CMYA5, ZNF621, GLCCI1, PM20D2, ENTPD7, ARAP1, ARX, ATF4, GLG1, RGS12, SYCE2, SART3, FNDC3B, RFX2, SPDYA, UAP1L1, NAPB, MTIF3, BPHL, TASOR, BICD2, NELFE,
TKTL2, POLR3C, PRIM2, KCNMA1, SETD9, LRWD1, CACFD1, FABP3, TMEM38A, LRRC20, BMF, UBA52, RASD2, PTDSS2, OTUB1, MYL9, HEXA, CCNI2, TRMT44, MAN1C1, RABL2B, SF3B6, IQCC, FKBP1B, AACS,
METTL4, PCDHGA8, TBX3, ANO10, SHANK3, CEP19, TDRP, RPL7L1, SPCS3, EED, EIF4EBP1, MIOS, HM13, COX7A2, ANKRD34A, SLC43A1, MELTF, PYGO1, SLC4A2, CRIPT, GLIS2, FUOM, ANKRD13A, PTGIR, ZNF672,
GKAP1, IFT57, OSTF1, H2BC21, PTCD3, RNF149, DIS3L, SYNGR4, DTD1, NKRF, MED8, KCNMB4, OSGEPL1, ALK, ZSWIM9, DMC1, NAA20, RPL39, ZNF230, ERMP1, HCFC2, RHOA, GNG4, KLHL24, RERE,
PLA2G7, PHF2, LAPTM4A, TRIOBP, PEF1, PTPN18, FAM20C, OAZ3, UBR1, PAX9, NAGK, LAMA5, IP6K3, SDHAF2, HEY1, TNFRSF10B, ZNF274, SKI, DFFA, TMEM86A, TSC22D2, SSBP1, PAK1IP1, HDGF, NOTCH3,
PAICS, DPH6, PCDHB1, ADRA1A, LZTR1, PTGS1, ZBTB43, DYNLT1, FAM117B, CNPY2, ATG4C, EMILIN1, MCMDC2, USP39, ANKRD10, CREM, BBOF1, AFAP1, ERI2, IARS1, USP48, PRPF4, ANKDD1A, CAMTA1, AP3S2,
TFPI, AP2M1, TCEAL3, ZNF74, RGS20, CPNE3, EFL1, PDCD10, NDUFS7, TLN1, PPIL2, ELOB, PDCD5, AHSA1, MMACHC, NFATC1, TMEM217, HNRNPU, OCIAD1, YES1, DNAJC3, SRC, SPMIP6, SLC38A2, GALNT10,
MIS18A, ZNF260, LNPK, FAM3B, SHROOM4, IRF2, BTBD19, B4GALNT1, CREB3L4, ZNF286A, COA7, SYN1, KIN, TFE3, SRSF7, CHAC1, POC5, CDKN2C, NBDY, TEAD2, SACK1B, SLC9A7, CD200, CACNA1D, TULP3,
ZFYVE16, R3HDM4, VANGL1, PRKG2, SYT3, ISL1, PODNL1, CHRNB2, MAFB, TNFSF9, ADA, PLSCR1, PRTG, UFC1, ATF5, ZNF878, CAPS, H2BC5, ZNF451, WDR12, DUX4, TMEM130, CALHM5, ADPRH, FAM162A,
LGALS9, TMEM74B, HSPG2, RASGRP2, NRG4, MAGIX, PLCE1, FAM133B, APLP2, TSR3, MT-CO1, SYTL2, NEBL, CPPED1, NDP, ORMDL2, ITGA2, SHARPIN, GANC, SCAMP3, DGKI, SMARCA2, SAMTOR, HIVEP1, UBB,
MUL1, NAA38, COPS2, MORF4L2, WRAP73, IL18R1, UGP2, CFAP206, RBCK1, IQCH, ALX4, XPO6, OTOG, ZNF675, ERCC5, MRPL13, RIPK1, ZC3H13, EDEM3, SF3A3, BAIAP3, FOXB1, CASC3, MINDY3, COG3,
C12orf76, LRFN5, CPA4, RNF150, GLCE, ATP6V0B, PABIR3, ATP5PD, NLRP10, ACE, PPP3CC, SWAP70, LDLRAD4, RPS15, SEMA4G, AARS1, NKIRAS1, PATL1, ORC3, MYEF2, EEF1AKMT2, TMCO4, PKDCC, IFI44L, DNAJC30,
MAGED2, TTC31, SOX6, IFITM10, RNF121, CRAT, PER1, TMEM35B, DPP3, THAP7, COG5, TTI2, NSMCE2, DNAJB4, PRIMA1, KCTD10, TRIM11, FN1, DEDD2, NAGPA, PCBD2, LAMTOR5, UBA2, FCRLB, ZNF227,
POFUT3, WRNIP1, MYPN, GLMP, CNOT2, OPN1SW, ATP5PO, NT5C, SLC25A33, ATP6V1E1, ZNF653, ZNF646, COX10, PPP4R3A, CDH23, FKBP4, CHD7, CFLAR, DHCR24, MED9, DCTN4, ICE2, SOX5, TSPAN11, PIANP,
HLA-DMA, PDGFA, NOX5, TMCC2, XAGE2, PKN2, PIGH, BMI1, PTPDC1, HELZ2, PIP5K1C, CKAP5, BCL10, AUNIP, AMER1, AP3B2, XYLT1, MCRIP2, GATA5, TADA1, NLRP3, ULK3, RBIS, TMEM185A, SMIM19,
LRRC45, NDC80, UBFD1, ZFAND6, DRC11, STARD10, EHMT2, DCAF8, PLXNB3, RNF213, PRKDC, CASP8, NOP53, SLX4, TENT5A, ZNF799, NICN1, ZEB1, EHBP1L1, TXNL4B, SEMA3B, PPARD, ABR, POTEH, CCDC157,
LUZP2, DCP1A, DOT1L, IL12A, BDNF, SLC9A6, ELP4, MBNL1, ZMYM3, SCLY, DNAH10, MRPL9, DDR1, PFDN2, CCDC97, GFI1B, PTPRJ, PAK6, MMAB, DNAJC17, NPDC1, PDE7B, ASNSD1, RFXANK, TMEM42,
SLC7A6, RAB24, ARG2, UTP23, STK32B, SYNGR3, SLC41A2, RPS6KA2, OR4X2, KCNK6, PCDHGA5, SPMIP8, CIBAR1, DRC9, KCTD17, POLE2, FBXO31, PLK4, ZRSR2, RTL10, NDC1, PLAT, ZNF565, BTBD2, GMDS,
KMT2B, DNAJB1, CLIP3, RPL3, CRTC3, FUT8, THSD7B, CCT2, TNFRSF14, PCTP, RBBP7, BMERB1, DUT, TTC39B, ATP13A3, IFT27, SRRM1, ACADM, PGAP3, CCDC110, KPNA5, HHATL, ECT2, UCKL1, L3HYPDH,
SLCO4A1, RNF170, ATG5, TBC1D31, ZNF75A, NUP133, RPS25, MCM9, FRRS1, ZNF513, MT-ATP8, CENPL, CIITA, TIAM1, DUS3L, FANCD2, NLRP14, R3HDM2, POLE4, BET1L, ZNF738, AURKC, TRAPPC9, PPOX, GARNL3,
PUDP, EPHA2, PICK1, HYLS1, ADGRA3, PLEKHB1, TSN, TGOLN2, SZRD1, NUSAP1, PRKX, AP4M1, NPC2, OSBPL1A, NGLY1, GLRX3, COMT, RPL27, PTHLH, HOXD9, PMM2, DUS2, SFI1, SPRYD7, TADA2B,
KCNN4, BORCS5, N4BP2L1, MT-ATP6, DDI2, SNRPD3, PSPH, ID2, EPB41L4A, NPC1, ZNF680, LLPH, ADAMTS12, GYS1, ATP6V1E2, VILL, SRM, MAGT1, OLR1, RPL7A, MRGBP, ANKRD13C-DT, HIPK2, GSTM4, KIAA2012,
FOXM1, POMT1, ARHGEF37, DRAP1, NXN, HHAT, SEMA5B, C14orf132, RPS11, PEX11B, WNK4, COXFA4, THBS3, SLC66A3, C1QA, PHYKPL, EMC6, TUBA8, WASHC4, DNHD1, DDIT4, HEMK1, SH3GLB1, SBNO1, GPAT4,
SYN3, CFAP298-TCP10L, PJVK, OGDHL, RNF2, SMIM7, CREB3, TTLL4, FBXO47, AKR1E2, PSMA5, ACO2, FZD8, RTN4IP1, ATP6V1G2-DDX39B, DOK1, MTA1, TMBIM6, CD2BP2, GALNT5, DMRT1, ZNF250, HEATR6, ARHGAP21, SLC61A1,
SLFN11, FAIM, ZNF117, HOMER2, PDE6B, MPHOSPH9, RARS2, TENT5D, DEGS2, ETFRF1, DHDH, RPS27A, RCAN1, DIAPH3, TMEM214, PRKAG2, CSNK1D, HPS5, MANEA, NOP16, RPS26, LMBR1, LHFPL2, ABHD12, FOXA2,
AMD1, SLC23A2, RAB3GAP2, DFFB, FAM76B, SPG21, SEMA4B, PLEKHM3, MOSPD2, NIBAN3, ZNF81, MMP8, COA6, CEP290, ALDH3A2, NTRK2, MTMR1, E4F1, ZSCAN26, GRID2, STRN, MEGF10, METTL21A, FAM53A, ZCCHC4,
PKNOX2, RBM27, MED14, SOX8, SLC44A2, ZNF200, NET1, PCOLCE, MRPS23, TTC34, MRPL49, GNG5, TTC13, GCNT1, ESR2, NOL3, ZNF404, DCLRE1A, SOCS1, CEP44, SEC14L2, WDR17, ZNF430, STARD9, WDSUB1,
FBXW11, LARP4B, COIL, FNIP1, TSHZ1, CAPRIN1, GCLM, TMEM265, MVP, RPL21, PKM, PPP3R1, CDKN2B, PIGS, MPV17, SATB1, EIF2A, VRTN, LTBP4, AATF, GTF2F1, SEMA6C, SMARCA4, PAFAH1B2, RAPGEF3,
PRKAB2, OSGEP, CDYL2, C1orf50, C15orf61, BBS2, RPL28, MEGF6, RGL1, ARHGAP29, TICAM1, DLEU1, DCTPP1, PPP2R5C, RBP1, TMEM145, TMEM51, HMGN1, OGFR, EVX1, ARSK, VEGFC, NWD2, AP4B1, ZNF414,
TXNDC15, PHYH, ARHGAP11B, NOA1, DDIAS, FGF9, ATE1, RGL2, PLAG1, EXOC5, YAF2, SLC43A2, CHIC2, N4BP2L2, CAND2, TMEM238, ZFHX4, AURKA, FLI1, CYB561D2, CNTD1, TRPT1, RPGRIP1L, GK5, AMOTL2,
CA2, ACAD9, CBX2, LYST, CCT6B, RPS7, ANAPC2, PPP2R5A, TEDC1, RAD52, MYO10, ZNF175, VPS4A, WDR82, LPAR6, ZGRF1, PCID2, HES6, UBAP2, CALR, PHIP, CDX2, RPLP0, SQSTM1, CNTNAP3B,
KRTCAP2, TTC22, GTF2I, PURA, MAP3K15, TMEM128, PCCA, POLR3D, SFTPC, ANAPC16, PGRMC2, TXNRD2, GPR137, ABCF1, PPM1M, TSNAX-DISC1, GPR21, LRRC17, MTCL1, SNX9, HNRNPDL, CSAD, ACOT7, OLFML3, PRR12,
ZBED5, RSRC1, MT-ND1, FAIM2, NFKBIB, CYTH1, CDCA8, PPARGC1B, ANP32A, DOLK, FZD6, CRISP2, SETD2, MARK3, AEBP2, GALNT7, PTPA, PGLS, TERF2IP, ECD, SH2B2, ADSS1, ROBO3, SLC23A3, TIPRL,
KIF11, INTS13, CUL3, SGK3, IRX4, PLD3, RP9, NUDT4, C6orf132, TGFBR3, GLRX5, BAG1, STX4, PTCH1, EN2, PYM1, B4GALT6, OTUD1, TTYH1, RASL12, MAML1, CSNK1G2, SMN1, SAMHD1, CCDC194,
BOK, CECR2, DCTN5, EDEM1, IKZF1, TFG, TSG101, MIER1, RPP14, H2AC6, MBIP, PLEK2, LSS, NDUFC1, DNAJC7, EPM2AIP1, GOLT1B, MRPS16, AP1M1, RBP4, DNAJC13, MARVELD1, ATP13A2, SMG7, RUNX2,
FAM217B, DCPH1, MAPDA, ITGB8, UCN2, UBAP2L, ERVK3-1, SLC5A3, SBK1, ZNF614, TBX1, ZNF345, TRAPPC1, ADD3, CLN3, LEKR1, STX17, MAGED1, RIPOR1, PPP1CB, ZPR1, S100A13, LRRC34, MVK, ECEL1,
PGM3, NRBP2, CIAO3, SPRY3, NFS1, NFE2L3, RNF187, HSD11B1, RPL34, HOXC13, B4GALT2, NUP205, FAM149B1, MYBL1, PGK1, STMN3, PPP1R16A, CYFIP1, ARMC10, TIPIN, NUP50, STXBP2, ERAP2, RUSC1, PCDHGA7,
STRBP, PSMD10, BAG3, PDE1C, TTC7B, PURB, TGIF1, USP3, CLDN23, C9orf78, RAP1GAP2, SNAPC3, BLOC1S4, PRICKLE2, ZC3H14, SLFN5, MLST8, AKT1, MOGS, CREG2, INTS3, PKIA, TRIM4, CSPG5, ZBTB21,
GNPTAB, SKOR1, TNNI3, ABI1, ZNF491, RGMB, SEC23IP, ATOX1, COL4A2, AMIGO3, COQ5, NCBP3, CAPRIN2, BNC1, TMEM218, APH1A, COX6B2, CHGB, VAMP7, UBAC2, KCNH1, GRPEL1, CKS2, CPZ, FBXL16,
CHCHD5, EPB41L3, NBPF11, NDST1, DNAH17, NUDT18, MTSS1, KIAA1549, PLEKHG4B, NUCB2, RDM1, C14orf119, ZNF26, IRS2, STX16, ZNF474, FNBP4, CALY, CDC50A, FBXO45, SLC6A8, CD160, IQSEC2, DDX23, TMEM119,
MPZL3, WDR74, GOSR2, GIPR, DSP, OGT, DDX47, XPC, WRAP53, TCAP, QKI, TRMT61B, RFNG, MAST4, TRH, THADA, TAF11, DENND6B, MAP3K20, C19orf81, MECR, EIF3I, ING2, CA14, HNRNPH2,
ELOC, SIVA1, PCGF5, STAT1, CORO6, BCL9L, SYNM, PAAF1, CSNK1G1, ZNF683, SLC16A12, EFNA3, GLS2, ATG4B, SLC4A11, PIWIL2, TMEM208, ZSCAN32, TSC22D3, GGH, ELF4, ZDHHC6, CAPN5, SPINK5, WDFY2,
TXNRD1, KIAA0232, ANKS3, FAM163A, NQO2, MLLT10, UBL5, CLNS1A, TYW2, WBP4, RANBP17, STARD3, TBK1, KAT6A, FMN2, PNO1, CLPTM1, GNPAT, POLR3K, NRIP3, WASF2, AOX1, FGF18, KPTN, FAP,
CIB4, ABTB3, HIF1A, SAMD4B, ZXDC, CALHM2, POSTN, TBC1D4, IDE, MAML2, SMIM14, PILRA, ZNF420, INO80E, INTS7, MBLAC1, SSB, CHMP3, UTP18, MBP, SEC24C, EPN1, EMX2, KNL1, SGMS1,
OFD1, AGPAT2, SRGAP3, TCEANC2, MAG, SLC35H1, DNA2, KCTD9, CHIC1, COL12A1, DYNLT2, GTF3C5, CCDC12, TRAK1, SNX19, SLC47A2, ZNF500, ITGB3BP, SAV1, TBATA, C1QTNF12, SKP1, MKRN1, LETM2, TBXA2R,
PGAM2, GALNS, C6orf141, MCOLN1, SEC14L5, RAB11FIP3, C7, RBKS, WDR44, KIZ, EEF1AKMT4, MICAL1, DYDC1, MAP7D3, GRIN3B, RNF14, IMPACT, TMEM80, PIGB, DBN1, UNC93B1, AKT1S1, ZNF18, GNL2, RIN1,
ERGIC2, DUSP11, PPIL1, NR3C1, TPRG1L, KIAA1328, VOPP1, SLC35B1, ALKBH8, MAP4K2, ATP6V1C1, CFAP410, VAPB, ADAMTS6, SPPL2A, IGHV1-46, GCN1, SDCBP, DOHH, HJV, NDE1, MYL5, IL6ST, PLEKHG7, ZNF512B,
KGD4, SATB2, BCAR3, INPP5A, NOAZFP, CNOT7, NCAM1, HEXIM2, PPP1R1C, SLC20A2, COMMD6, CEP250, SETDB1, FLOT2, SNAP91, SKIL, NMI, LFNG, KCNQ2, MTNAP1, NUDCD3, FANK1, TAFAZZIN, MGA, RNF152,
SPNS2, MRPS12, ZNF544, ETV2, EFHC1, PHF1, SRSF1, SEMA7A, PLPPR3, TTI1, MET, DYNLRB1, ACTB, CCDC163, HNRNPH1, METAP2, DPY19L2, ERLEC1, PMM1, KDSR, ANKRD37, ZC3HAV1, GRAMD2B, RNF141, BCAN,
HAAO, TP53BP1, CTF1, HCFC1R1, ATF7-NPFF, HTRA3, UGCG, SHLD2, CISD3, MAP3K7, THSD4, RBMS1, SNX8, THRAP3, ATP6V1G2, SYNCRIP, TRIM9, SYT16, INHBA, ZNF655, CAPG, H2AC18, MRTO4, NISCH, BLMH,
AGTPBP1, SLC35E1, NKX6-1, TMEM216, RAP1B, ANGPTL2, AARSD1, IFIT2, BLZF1, SOHLH2, KIF2C, ARSA, TRPM7, IPO8, ZNF57, ZNF654, SSTR3, NPTX1, PTGES, H1-2, RNF144A, RALGAPA1, PAQR6, HRAS, SPIRE1,
FSD1L, APEX2, TENM2, C1QL1, ZNF512, UBE2C, THBS1, TECPR1, APMAP, RUFY1, TEX29, PTPN14, PSMB8, NME4, KLHL20, IPO5, COQ9, SENP7, PIERCE1, GFOD2, MOB3C, FBXL3, UTP25, INSC, KCNK4,
GLYCTK, MPND, PPAN, TMEM134, FLNC, EEF1AKMT3, AGRN, SAP18, ADORA2A, XKR4, NLGN4X, GOLPH3, U2AF1L4, SFPQ, NBEAL1, PLEKHA7, C22orf23, CABCOCO1, ABCE1, ZFP36L2, RTKN, GNAQ, TPI1, NFKBIA, ACOT9,
BIRC2, EML2, AMACR, GABRA5, HOXC6, L3MBTL1, CTNNA2, FAM219B, HIP1R, TAFA5, ZFC3H1, CHTF18, LOX, CYTH3, SPACA7, ETFB, LCORL, PSAT1, CLDND2, SOCS7, AGBL5, TIMMDC1, C5orf15, ARSJ, TINCR,
DYRK2, MYH7B, PTS, OS9, ARHGAP27, NANOS1, SP110, MRTFA, BOLA3, NR2C2, CNIH1, METRN, ZSWIM1, LIME1, CBR3, MYO15B, ITGA3, PTPRF, WNT2B, EEIG2, DBF4, FOXN2, TMEM179, PPFIBP1, ATG9B,
CCPG1, DAAM1, RAB5C, ZEB2, SCMH1, PPP1R15A, TP53BP2, GCHFR, LBX2, AK1, USPL1, STAT4, ADAM32, PDHX, ZNF80, AAK1, DUSP18, DDX11, ZNF431, NLN, PHF21A, TUBB2A, RNASEH2C, TMED7, SDCCAG8,
CRACR2B, SLC25A19, PRKAR2A, PPA2, USB1, TDG, DNTTIP2, SLC25A37, INMT, ZNF598, MPC1, RRAGB, FANCG, GPR141, GOLT1A, PRSS35, MT-CO2, RIDA, MMUT, RORA, FBXO7, KIAA1755, RAB4A, PPP2R2D, RHEBL1,
EPHB1, PAIP1, INTS14, RABEP2, VTI1B, CCDC174, OGFRL1, ZNF100, ENO1, SLC71A3P, GABPA, TTC28, PLA2G15, PRELID1, GAA, FOXL1, AANAT, HOXC9, IQSEC1, HJURP, TMEM60, TCEA2, ZNF730, ZNF367, FBF1,
MPV17L2, CTNND2, TIMM44, UXT, NFATC2, FAAP24, EXOSC9, SLC9D1, ASS1, PCDHAC1, GRHL3, TTLL13, SLC17A3, GPR17, RWDD2B, FIGN, PPP1R37, EEF2K, DCTN1, METTL14, TRIP6, CEBPG, PPP2R3B, ANKRD53, CYP27B1,
ATP5MJ, MFAP3L, JUND, PRRC2B, EMSY, ZNF582, H2AZ2, ABL2, CNIH3, CPEB1, DHRS7B, AP5Z1, PTPRM, MAP4K5, MXI1, NCSTN, ARL6IP4, FAM221A, CA9, NCS1, MATN2, ZSCAN30, PTDSS1, MAP3K2, NR2F6,
MASTL, PLEKHM1, SLC35D2, RAD54L, TEX9, ZNF317, SF3A1, DHX8, GON4L, DAP3, SORT1, PTEN, KCTD8, HAUS4, PPIP5K2, IQCE, RABAC1, EIF2D, SERPING1, POGLUT3, CAMTA2, CHAD, SAFB, ERAP1, KIFC2,
STAB1, ENTPD4, NANS, UBQLN1, RPL13, FAM222B, PKMYT1, IL4R, RTL8C, SEC61G, PDAP1, MRPS6, GBA2, PON2, ABHD14A-ACY1, CIAO1, MARK1, LOXL3, TYW1B, GRIN2A, MAD2L1BP, ARFIP1, MCC, KRTAP4-9, SPDL1,
SYNGR1, ACTR1B, ZNF10, ZDHHC17, BUB1, PTBP3, LRRC41, SPATC1L, MYO1C, HSBP1L1, TAF2, UBE2J1, TCIRG1, GADD45B, ACP3, NOP56, RAD1, EGFL8, METTL2A, DAZAP1, ANXA4, CCDC83, NDUFB1, RAD21, FBXW4,
TTLL12, LTAP1, MYG1, RNASET2, AKAP3, P3H1, TEAD4, BCS1L, DNMT1, ARFGEF1, CCDC9B, ATMIN, TAL1, H2AC7, GARS1, UBE2Z, CEP135, SMC3, ZBTB4, ELOVL2, SEC23A, C18orf32, ASPM, CTTNBP2NL, OPA3,
PDE7A, GDI1, EIF3B, CNGA4, EVI5, SUMF2, TUT4, RESP18, LATS1, PLA2R1, MCM6, TMEM170A, XPNPEP3, ANKRD18A, ZNF839, PKIG, POU2AF1, P4HA3, ABCA1, RAB8B, DPEP1, DVL2, SELENOW, NCALD, KLF6,
IRF2BPL, PARP10, ANK1, GNL1, SCAPER, TELO2, REXO2, TPM3, PNISR, FNDC5, YWHAH, CPAMD8, RETREG3, PARD3B, AIMP1, RAB30, ARL4A, POLQ, KYAT3, GAPDH, TESC, C14orf39, LARGE1, RPL22L1, RBX1,
IRF3, HMCN1, MAP3K1, DBR1, MIEF1, GAK, TESMIN, PSMA6, DDX59, GSE1, ARHGAP31, C2orf92, ROCK2, PSMA2, BCCIP, SUCO, SLC29A1, BBLN, HDAC4, ACSF2, ALDH3B1, LHX9, LRATD1, CCND3, FEM1B,
SLC30A4, SPATA6L, MOCS3, COL13A1, PPP2R3C, ZNF384, CFAP47, SDF2L1, MRPL42, CSNK1E, PURG, FAM193A, PISD, TUBA1B, AVPR2, P3H4, MRPL46, SUPT5H, EP400P1, ATP1B3, DIAPH2, MAFF, IGSF9B, SNX3, ACBD7,
ZBED8, CDS1, IL6R, PPP1R2C, BCAS2, SLC38A6, NEDD4, BARHL2, FUBP3, ZNF567, CRY2, KATNIP, EDEM2, SOBP, SCPEP1, ADNP, GPBAR1, CDC42SE1, DLGAP4, DMRT3, ACBD3, AP4E1, MGRN1, CCDC171, STK24,
HAUS7, DUSP4, PEX19, RAPGEF4, SPIN1, RAPGEFL1, CDK13, TSPAN8, AMMECR1, SMIM13, AMDHD2, NOXA1, RUFY2, SLC35F5, ALG5, NXT2, RTF1, CYP27A1, ZBTB45, DGKH, ZFYVE21, SLC25A21, SH3BGRL3, C3orf52, LRRC47,
SPATA33, RBM5, FBXO15, PPM1J, RAB34, CHD1, CLYBL, MYL6B, MTFMT, NUDT15, NGDN, ALKBH7, ANTXR1, ATP6V0E2, PEX16, ZDHHC12, PDZK1IP1, DUSP22, CDC42EP4, SH3BP2, RIGI, RUNX3, RIPPLY2, SPATA2L, GLB1L3,
ATG3, MCM7, NCBP2, YWHAQ, CCDC80, FSD1, TMCO6, RPS29, RFPL2, ELK3, IQCN, AHI1, CDK7, CHML, CLPB, ACO1, SLC27A1, NAV1, CTPS1, MAP2K3, TK2, CALM1, ADAM23, USF3, UBE2E1,
ENPP2, NUBP1, BUD31, WWC3, NME6, XAF1, SLC6A9, GDE1, PSMD14, SLC35E3, FKBP14, PDE4A, NFAT5, ZHX1, TSEN15, TRPC4, FGD4, CHRAC1, C3orf70, C5orf47, GTF2H5, ADARB1, GUK1, KIDINS220, TNNC2,
KIF23, AP1G1, SQLE, NEDD9, DNAI1, OXA1L, CT83, PPP1R35, TMEM53, HCN1, ZBTB14, AGPAT5, CDK5RAP1, OLIG1, CBFA2T2, SUZ12, EXOC3L4, IDUA, RRM2, CPEB2, ASB3, MUC20, TMEM167B, PIGBOS1, GTF2H3,
TMEM167A, MFN1, MCM3, COPS7B, NACA, RUSC2, OSR1, RPS16, CHMP5, MLLT6, CCDC88C, COL6A1, SLC35F2, CNRIP1, DOC2B, RPL4, CDC42BPA, MPO, LONP1, TRMT11, CHERP, EVL, ZSWIM2, B3GNT9, GGPS1,
KCNQ1, RNF157, ATOH8, IFT122, SLC41A1, DPM2, ACTL6A, AP1G2, TSPAN31, TUBE1, HMOX2, CDCP1, TAF1B, PHLDA3, ATP8B3, ZC3HAV1L, SERF2, NUDT5, RARRES1, ZNF771, MRPL10, PUS10, CRHR1, PLOD3, PCDHA11,
ERAL1, EIF3J, PCIF1, HSP90AA1, IFT70A, DDX42, TUBB2B, RAB33A, TSEN34, COX11, ETAA1, ZDHHC3, MTMR2, BOLA1, WIPI1, TRIM22, H2AJ, HAS3, SDK1, POLR2G, HERC6, TSNAX, RUVBL2, SLC27A3, TOX2,
MAN1B1, HEG1, ARHGEF17, BANP, ORC2, VPS18, TRIB1, RNF225, CBLL1, ABHD11, GCSAML, NAPA, RPS3A, MRPS17, KRTAP10-12, PPT1, CSRNP2, ZNF454, BSN, CLCN2, SRSF11, B3GALNT2, LTV1, OXR1, CDH10,
SEC31A, NCOA7, PHC3, RTEL1-TNFRSF6B, TOE1, DISP1, SNCA, EMP1, ZDHHC16, WFDC2, LPXN, SHROOM3, MAPK7, VGLL4, BRWD1, PIM3, ARRDC3, LAGE3, PATZ1, NDFIP2, SMC1A, ZNF580, CD47, PACRGL, BDKRB2,
PGD, HEATR5B, TMEM79, AFAP1L1, INO80, UTP14A, BCL9, OPN1LW, DAG1, TIMM13, IFI35, TBC1D19, BNC2, ZNF714, CRYBG1, SLC35A5, ZNF418, POR, WBP2NL, RPS20, RPS8, FBXO5, KAT7, BAG2, PPME1,
FIZ1, ASTN1, HDHD5, TOP2A, MYO15A, NIT2, PSIP1, SPEF1, DES, G6PD, TOM1, KCMF1, TMSB4X, ISG20, ZBTB10, ZNF880, BDKRB1, MSMO1, ASIC2, NPHP4, FGF11, NRBP1, VWA7, PSMD3, THOC2,
TBCD, SAE1, MESP1, PDHA1, CYP2U1, VPS37B, IGF2, TMEM91, AP1S3, COMTD1, TCEA1, RAE1, GLB1, DTYMK, C11orf68, ESRRG, SDR16C5, ZBTB2, CDC23, ETNK1, ISLR2, ABCC9, PARD6G, MLF2, TTC9C,
CCDC169, NECTIN3, RNF126, ICAM1, GPATCH8, KCTD12, HMOX1, C18orf21, RAN, WDR53, FOXQ1, NCOA1, RASSF1, WDR45B, CPNE7, SOX9, AEN, CEP85L, ACVR2A, CDK5, MPP3, GSG1L2, FTO, FES, CCDC47,
TAF12, COL8A1, RNF6, DERL1, DEMA1, ZFX, CHUK, EFEMP2, TTC16, RRM2B, DPH1, PPP1CA, PAXBP1, PDP1, VSTM2A, POLA2, JAGN1, ACTR3C, CCSER2, CAPS2, CCDC170, ADAR, ZSCAN12, MOB1B, HSPA12A,
ARPC1B, CCT4, IL1R2, SORCS3, LEMD3, SNRPB, RABIF, TBC1D12, RSPH3, TIMELESS, RASGEF1A, FRS2, PCYOX1L, CCDC136, PDK2, RBM26, GABBR2, SNX29, ABTB1, HERPUD2, TSNAXIP1, LYPLAL1, MAD1L1, POLR2J3, WDR35,
WIPF2, RNFT1, STC1, HSPA1L, AP3M1, GDI2, IHO1, HSPA14, CREB3L2, CST3, IVNS1ABP, MTCH1, NT5M, VAMP2, SRRM2, STOM, CHEK1, KIF17, NUP188, CCDC7, CCND1, SPAST, PFN1, VCPIP1, TRAF6,
ZNF211, H2AC14, KXD1, MPDZ, PGAP2, LRRC46, PHF20, ZNF441, SREK1, IL15, CISD2, MAPK8, RBM39, TSLIG1, UBE2D2, RIC8A, SLC49A4, FUBP1, SND1, PEDS1-UBE2V1, DIPK1B, CORO1A, NOL4, KCTD14, LIMS1,
EML1, NAALADL2, SPTSSA, ZBTB11, PLEKHA5, ARTN, TCF7L1, SLC2A10, PELO, ZNF804B, RHBDL1, PSMA4, HERC4, ZNF428, HSCB, RNF123, SERPINE1, TMEM105, PPIL3, PES1, DNAI4, CD81, NCOR2, GIGYF2, MACF1,
AMDHD1, FAM182B, CFAP210, GNAI1, LARP7, PTOV1, AMN1, FAM50A, TTC21A, DIXDC1, PEX11G, ZNF721, RIMS1, MXD4, SF3B5, ESD, MLH1, BTBD7, SMOX, RPL22, PCDH18, USP37, CAPN7, DPH5, SCG5,
GPT2, GLI4, VPS26C, MBOAT7, STAG1, KLF16, AHDC1, TMEM123, ZDHHC14, AGPAT3, SF3B2, CHFR, NOTCH2, CXXC1, NSUN4, DNAAF10, STARD4, TSPAN4, TUBGCP4, SRSF6, AFTPH, BCL2L13, GSN, RANGAP1, RAD9B,
CCDC62, SLC39A9, AAAS, GPR85, NINL, F3, SLC22A4, RPL12, AQP3, MCM4, HIVEP2, MAP1B, DGKD, COPE, BNIP3, ZNF354A, RFFL, LIX1L, C2CD3, MAN2B2, NFX1, LRRC23, RAB1B, ARHGEF1, PFKL,
MRPL32, KHDC4, SWT1, CLK1, PRMT9, MAMDC4, POMZP3, ST6GALNAC6, C1orf56, ACAA1, RPL9, DECR2, SEL1L, SIDT2, TPSB2, EMC4, ZNF232, ATP5ME, HBD, TCTN3, BLM, GNAS, GSK3B, BCL2L12, SULF2,
GSTA4, FAM131A, ZBTB22, FAM204A, H2BC15, TDRD1, KBTBD3, NR2E1, CDC14A, TGFBR3L, BIRC3, PDIA5, CLHC1, ZHX3, PAH, ORAI1, CTCF, NR6A1, POLR1H, ISYNA1, SEMA4C, AGMAT, PEX2, ITPKB, RGP1,
CTIF, PAF1, AKT2, PRKCE, CSF2RB, CYBRD1, RALGAPB, NQO1, ZBED6, SAMD14, BRD10, LHB, PNCK, CALN1, HLA-C, PLPP4, OXTR, PGAM1, ZNHIT6, PCNT, SLC25A51, TWF1, SEC13, FAM228B, LYSMD2,
TLN2, TSLIG3A, RFC2, GLRX, KDM3B, TMEM50A, FDX2, SCP2, CLIP1, TEKT2, CNPY4, ZCCHC2, POMGNT1, COL27A1, UPK3BL1, MATCAP2, FANCE, RACGAP1, TPT1, CATSPERQ, DAZAP2, NCBP1, CABIN1, PSMC2, RIPOR2,
TAF5, CHCHD3, SHISA2, BLTP2, ARIH2, FBLN7, NOL10, TPD52L1, HSPA4, BAP1, AKR1D1, TGFB1I1, PITPNM2, SF3B3, DBI, EPHA1, LMF1, MAP4K3, AKIP1, TEKT3, ZBTB12, MIMS1, B4GALT7, POLR3H, SLC12A7,
ZNF490, RHBDF2, TRAPPC2L, SIRAL1, VPS26A, RAD50, CAST, SP8, THOC1, GVQW3, GPN3, NRXN1, DCUN1D2, DCLRE1C, PXYLP1, ALKBH3, CEND1, HBP1, PSMC5, ZNF83, ZNF670, ZNF107, RASGRF2, DMPK, ZNF133,
COPG2, DVL3, PDZD2, TTC39C, C15orf62, CDC14B, EXOSC5, TGFBR1, ATXN7L3, SAMD5, OLFML2A, PRDM8, SP100, WDR83, DDX50, SLC20A1, RNF113A, OLFM1, SMAD7, AHCTF1, ABHD10, PREB, NDNF, MEOX1, DUOXA2,
SETD3, RAB40B, PPRC1, FIS1, GLRX2, RNASEH2A, MYNN, RPP38, ABCC5, BMP1, ZNF846, UIMC1, GHDC, DYNC1LI1, SLC27A6, C2, SCD5, RXRB, CRLS1, ERCC6L2, DGKZ, GMEB2, PRRG2, DYRK1B, LRRC24,
RNF215, RNPS1, IRAK2, MPHOSPH10, SHISA9, SLC25A6, AXIN2, ZER1, TRIP13, GNB1, CIT, PGP, ASDURF, NBPF19, KCTD1, PPARGC1A, WFDC3, MATN3, GSTCD, CSK, EDC4, COA8, ZMIZ1, GALT, MYL7,
GALK2, TSTD2, TMEM64, CPT2, PLAC8, TRIP10, ERC1, CNTNAP5, TOMM22, GXYLT2, NIPA1, FAM43A, MFNG, C4orf36, NTF3, SIPA1L2, CFAP53, GNMT, CTRB2, PIGZ, COL4A1, ERP29, MAPK3, LSM14B, TNS1,
APH1B, KLK13, AJUBA, HPS1, SNPH, MYO18A, ZNF212, ARMC2, ACAD10, ABHD16A, CFAP276, CLCN7, SLC25A11, STPG1, VEGFB, PCNP, DAB2IP, CS, CAMKK2, RFC4, SSC5D, TFPI2, TLCD4, RPL14, RRM1,
CPT1C, SMCR8, NOP14, KMT5C, SNRPC, VEPH1, UQCC3, ZNF638, NUDT17, ZNF518A, MME, YY1, RPS5, MUTYH, MT-ND4, SH2D2A, PTH2R, ADAMTSL5, HMGB2, BANF1, TMEM161B, GORAB, CCNB1, ATG9A, DARS1,
RHCE, MPDU1, ANAPC10, LHX3, CDK1, ERGIC3, EFHB, TFDP3, TMEM248, BCKDK, ATRIP, ACTA2, SLX4IP, PNPLA8, VRK2, BRICD5, PRIM1, PPIC, ATP2A2, STT3A, AKTIP, CHMP1B, OSBP2, TKFC, ICE1,
RPUSD3, THUMPD2, PCMTD1, SRSF3, FURIN, HK1, PACS2, PIP4K2B, KLHDC1, VKORC1L1, IL17RC, TM7SF3, RIMKLB, KIAA1671, CHLSN, CHRNA10, CASD1, HNRNPC, UBE2Q2, MIR9-1HG, UBE4A, HLCS, ZNF514, AP5S1, KRAS,
STBD1, TRIT1, C17orf67, MAPK13, ATG13, PCSK9, MINDY2, ZNF487, TMEM267, NFE2L1, CDON, CCT8, ENY2, IGFBP6, GTF3A, TAB2, DCUN1D4, EZR, ATP6V1D, HSD11B2, FGF5, PDIA3, LTBP2, LRRC8C, TICAM2,
STK38, CCDC150, RAB37, CAMKK1, SCNN1B, SRPX, PNKP, RCCD1, EMC3, USP7, B3GAT3, TRUB1, DSCC1, UAP1, TMEM143, TMEM187, NPEPL1, SRSF5, PTPRK, SNX15, GOLGA7, B3GNT2, WFIKKN1, ARL6IP1, TRBV3-1,
DUSP1, TTC23L, MAML3, CCNA2, MEGF9, SLC27A5, DGCR8, ATN1, CD37, USP45, DNAAF19, PALMD, VARS1, RPL30, TESK1, FAM124A, NEDD8-MDP1, ZNF844, TMEM243, TAF13, HTR7, GDF15, FOXP1, CENPS, BET1,
ZNF281, TAOK3, SLC7A2, PLN, CCDC71, PFKM, YIF1A, AAMDC, SESN1, FOXI2, NUMA1, TBCCD1, MEF2D, RAB9B, TAS2R1, RAB15, VLDLR, PHACTR4, CSKMT, HAPLN1, ZKSCAN5, WDCP, DLL4, IL17RD, SNIP1,
HELQ, ZKSCAN3, MOSPD1, FBXL6, CLDN7, SETD7, COPZ1, RGS14, RCAN3, CKLF, CCL2, WDR1, PSMD6, RHOU, TRAPPC4, RALGDS, CHMP4A, VSTM4, ATOSA, HIRIP3, NFYC, RBM12B, ZNF641, IRGQ, SERGEF,
TSPAN3, HPCA, CREB5, SLC9B1, CTBS, NEK8, QRICH2, CCSAP, SLC12A4, DPY30, SORBS3, KCNC3, POLR3E, SNRNP200, SRRM5, CCNJL, CHAF1B, PPAT, CDC20, RASL11B, DHX36, TRAPPC2, SLMAP, S100A6, CLSTN1,
FGFR2, PRMT5, TNPO1, RIF1, FRS3, TMPPE, CENPT, TUFM, BMAL2, GLYATL1, KANSL1, SIK2, GNG12, SYAP1, PAWR, SLC4A10, PPP6R3, RABGGTB, C14orf93, RSPH10B2, RNF135, SLC7A11, ZNF143, IKBKE, PCBP4,
AKR7A2, CAMSAP2, GAMT, ZNF319, CPNE8, ALPL, TRMT9B, KIF1A, FASTKD2, SRP72, CARD11, SYT17, SLC25A44, MAPRE2, DYNLT2B, COL6A2, REXO5, UBXN6, PHAF1, ASZ1, LYSMD3, RXFP1, TJP1, ROPN1L, COTL1,
GORASP1, ZHX1-C8orf76, INSYN2A, ETS1, SSNA1, TIGD2, PABPC1, EZH2, ST20, SLC9A8, MEMO1, VEZF1, H1-0, BORA, DNAJC25-GNG10, ZNF521, RAD17, RCOR1, NDST2, USP35, GJA3, RNGTT, CMTR2, SFT2D3, ZBTB35,
BTG3, GCAT, DPY19L4, E2F3, ECHDC1, COPS6, HSF1, KCNT2, SLC15A3, UBALD1, RRBP1, GCC2, BID, NDUFB9, CEP57, USP9X, UBXN2A, IFT25, RABGGTA, AGBL4, CCAR2, MSC, MND1, HOXD8, MTERF2,
MAJIN, NFIL3, STRADB, BRD7, NABP2, IER5, GLUD2, ZNF830, PTPRU, ZNF268, ERBB2, YPEL4, TNFAIP8, FSAF1, ALX1, SEMA4A, THAP4, NDUFV1, R3HCC1L, RBM4B, PGBD3, CFAP97, YWHAE, VGLL3, FHOD3,
ARID4B, DNAJB8, PIMREG, LAX1, GRM6, EEF2, HAUS8, SAMD4A, GPC2, ZBTB7B, NFKB2, SPCS2, MDH1, ANK2, ZNF280D, CDV3, EXOC1, DENND3, ELF1, RBFOX3, EIF4A2, GRAMD1B, SNRNP25, FCER1G, RC3H2,
ARID4A, TDRD10, YBX3, ALOX12B, ANGPTL8, FBXO32, POP5, ZNF524, ELAC2, SYNGAP1, CLVS2, UBTD2, SOCS4, SLC30A2, NPHS1, TMEM135, GRB2, RFX8, TMEM126A, MTHFS, ORAI2, SERTAD4, ART3, CCDC137, ZNF16,
TAP2, NOSIP, HS3ST5, SKAP2, NRIP2, MRPL1, SRRM4, CCDC121, IRS4, BARX2, WEE1, PHOSPHO2, IP6K2, CCDC154, PTCHD1, NEIL1, TTLL3, CDCA5, KCNS3, CTSK, RBM3, GALNT1, ELFN2, PPP1R15B, HEXD,
SRP14, NXF1, PRDM5, NRBF2, APOM, GAS7, EI24, U2SURP, SGO2, PMS2, CDH11, CERCAM, XIAP, FAN1, RAB20, EIF2AK3, STAT2, SS18L2, TRAF5, ENPP3, FBXO43, RABGAP1L, NGRN, NPB, CBX3,
ZNF425, TRIM35, TIGAR, COL4A6, OAZ1, KIRREL3, SCN7A, PRKCA, GCH1, MRPL14, POC1B-GALNT4, VPS8, DOC2A, OSMR, PRR14, HIPK1, FAM86B1, MBNL3, AMBRA1, PPP1R3B, SRR, SDC2, MAP1A, TIA1, C11orf98,
FAS, TRMT13, MSL2, CADPS2, H2BC12, CLU, MICALL1, ARL6IP6, ECI2, ALDOA, DKKL1, YTHDF2, ITPR1, SYDE1, KIAA1958, KIF18A, APC, KLF11, ZNF550, TERB2, PPP1R18, SMG8, PDGFC, ZFYVE26, TYSND1,
NDRG1, TSTD1, SLC4A8, ALDH2, STK17A, BCDIN3D, BARX1, DHRS7, SEC22C, XRCC3, RAB18, DNAJC4, FBXO10, DUS1L, DOCK6, DKC1, FLNA, LAMA2, ZAR1L, EVA1B, SUCLG1, SASH1, CDC42EP2, IGSF21, SPC24,
CARM1, SUPT6H, POLR3G, FOXRED1, VPS28, NME3, HPDL, AMPD2, GNB4, DYNC2LI1, FARP1, C17orf75, SERINC5, HYAL3, RGS10, HGS, PMP22, MARCHF6, DUOX2, ROBO1, TOMM7, ZC3H15, SCAND1, LEMD1, ZFPL1,
DNM1, RNF216, ZFHX3, SRSF4, NXT1, BPTF, STT3B, RUMY1, SLFN12L, PLEKHG3, DTNB, PIGQ, RASGRP1, RPP40, CD68, C8orf34, MRPL11, SLC25A25, ARHGAP36, ANKS1A, DENND5B, TMEM41B, SLC25A3, PEX6, SCAF4,
RAB23, FOS, STX2, CIART, RNF139, BRMS1L, ZNF579, HCN4, ABITRAM, USP24, FLVCR1, CTXN1, IFRD2, TMPRSS4, ADAMTSL4, ME3, IQGAP2, DDX56, ZNF552, KTN1, SDC1, EIF2B4, SCNN1G, DENND6A, BCL3,
KMT5A, SNX16, CALM3, EIF3A, CPOX, LRRN2, GEMIN8, ISY1, RANBP10, TBX2, PTGS2, MTCH2, ITGB5, ABCC3, TRAPPC11, TEX10, ASIC1, TAF9, NF2, RFT1, TRMT5, KLHL2, TMEM9B, CDCA3, TMA7,
SIK3, GRK5, ELAVL1, ELMO2, ARMH4, TRNP1, USF1, HTR1B, RASA2, COASY, MED12L, VPS52, NEURL2, MYPOP, FAM50B, SLC6A12, DIAPH1, TEX38, ANKRD13D, OSTC, LIN28B, PHF11, DEF6, ADAMTS18, ZHX2,
COLEC11, FSIP1, DLG4, DOCK9, CNPPD1, GPAM, LIAS, LARP4, TAPT1, ZNF462, ZDHHC2, GTPBP3, LDB2, IL6, MRPS11, TSC22D1, ZNF180, CENPE, CBLB, TRIM37, SNAP29, MCL1, MIIP, SARS2, GPX7,
AIMP2, ATP9A, ZNF583, DOCK10, SMARCC2, ZNF891, ZNF443, MRPL55, RAB14, SNRNP70, POU4F2, IL18, FTCD, C12orf60, WNT5B, PLA2G6, SAP130, EDN2, MUC3A, PSRC1, TIMM9, HINT2, SLC16A3, ZFP36, INVS,
NIN, LZTFL1, FBXO21, TMEM242, ANTKMT, LMLN, CRIM1, KCNA1, PPP5D1P, HSD17B11, EEF1D, GPR180, CCDC6, NABP1, CRIPTO, ZNF606, SLC9B2, GNG10, MITF, H2BC4, NDUFA3, CTU1, SNRPE, SNX30, MED1,
TPST1, TMEM117, FEN1, GALE, PDZD8, BMPER, FANCA, ACP2, INMT-MINDY4, ADCY6, GNB2, ELL3, IRF2BP2, MARCHF4, SENP2, ZNF605, RFTN2, ARIH1, PCNA, NPHP1, IKBKG, HMG20A, FAM153A, PDZRN3, STIM2,
C19orf38, CENPQ, ARPP19, HSF4, MBLAC2, TIRAP, AKAP6, RPS18, AHSA2P, CFAP20, PSENEN, GLIPR2, PRDM1, CIAO2B, ATP2B4, LYSET, NFATC3, IFI27L1, TLCD4-RWDD3, NAGS, SMAD3, MRFAP1, PLPP3, ERCC1, KIF9,
GPD1, HELZ, SNAP47, ZC3H6, BCL7A, GPN2, ZNF782, TACC3, IFI27L2, SLC44A3, MEX3A, HASPIN, XRRA1, SBF2, PRR13, ALKAL2, ZNF45, ZNF69, SCARA3, TOR1A, GNB1L, RIN2, FZR1, DNAH14, RNF111,
FAM111A, MTERF3, PLP2, PTGER4, LCOR, FDXACB1, SRGAP1, DDAH2, GMPR, DHX58, SSU72, USP25, EGFR, TLK1, H2BC13, CNBD2, FAABTP, DPH3, FHL2, SLIRP, MT-ND2, RNFT2, GORASP2, CMPK2, HIF1AN,
SKIC8, DUSP19, MGLL, EXT1, RAD23B, UFSP2, DDX51, ARMC5, ATPAF1, ETV7, VMP1, RRP12, TPPP, GLIS3, CAB39, PIK3AP1, ZNF879, FIGNL1, HOXD10, GLRB, GALNT3, PLXNC1, GPR68, CSF2RA, OOEP,
ENTPD6, ITGA11, SHOC2, UTP15, EPC2, SLC35F3, AGFG1, RPS27L, LAMC3, PDLIM1, STRN3, ANK3, PAM, PPM1A, ZNF785, TMEM106A, EHBP1, CD151, PDPK1, RUNX1T1, HUWE1, TAF6, MAPK14, ARHGAP24, RMI2,
ZNF277, SNX14, EOGT, TOX, STAT5B, HOPX, CCDC102A, CDHR3, ZNF608, EPS8, ALAD, NEO1, ZNF564, RAP1GAP, PTGFR, PIP5K1B, H2AC25, ALAS1, PLK3, ZC3H18, PTTG1IP, CGREF1, DR1, TBX20, AZIN2,
ZNF823, ELP3, CLIP4, UNC5C, HMG20B, TRIR, ACTR3, GPD1L, CACNG8, NASP, ACAP3, PTGDS, ZSCAN16, MRPS27, GLT8D1, PDCD2, ATP1B1, LBH, TFDP1, NEURL1B, SLC17A7, PFDN5, SPACA5, CDC25B, HMX1,
PANK2, PELI2, FGD1, C18orf54, TFAP4, CROT, XRCC1, ARF3, KMT2E, GEMIN6, EML5, CCDC3, KLRD1, CTSZ, RCHY1, FLRT2, SLC6A15, CCRL2, IHH, SLC39A6, RMDN2, VCF1, NIM1K, ZNF511-PRAP1, RGS9
